cfa-miR-490
Canis lupus familiaris, miRDB v6.0

Method: targets predicted by MirTarget, scored from 50 to 100; a score above 80 is most likely real

Predicted targets, score 80 to 90 (14):
- ARFGEF1 (ADP ribosylation factor guanine nucleotide exchange factor 1)
- CLDN11 (claudin 11)
- DIPK2A (divergent protein kinase domain 2A)
- GPR107 (G protein-coupled receptor 107)
- IKZF3 (IKAROS family zinc finger 3)
- LIMD1 (LIM domain containing 1)
- MSI1 (musashi RNA binding protein 1)
- PPP4R2 (protein phosphatase 4 regulatory subunit 2)
- PSMD11 (proteasome 26S subunit, non-ATPase 11)
- RBM12 (RNA binding motif protein 12)
- RBM41 (RNA binding motif protein 41)
- RBPJ (recombination signal binding protein for immunoglobulin kappa J region)
- RPRD2 (regulation of nuclear pre-mRNA domain containing 2)
- TSNAXIP1 (translin associated factor X interacting protein 1)

Predicted targets, score 90 to 100 (1):
LRRC72

Transcript models since retired from RefSeq, score 80 or more (22):
- XM_005624548
- XM_005625239
- XM_005626399
- XM_005640173
- XM_005640174
- XM_005640176
- XM_005640179
- XM_005640180
- XM_005640182
- XM_014106761
- XM_014112650
- XM_014112651
- XM_014112652
- XM_014112653
- XM_014114720
- XM_014114721
- XM_014114722
- XM_014114723
- XM_014114724
- XM_014116599
- XM_546818
- XM_549173
